methylammonium channel activity
Gallus gallus, Gene Ontology annotations

Enables the energy-independent facilitated diffusion of methylammonium through a transmembrane aqueous pore or channel. Methylammonium is CH3NH2.

Identifier: GO:0015264
Parent terms: is a methylammonium transmembrane transporter activity; is a channel activity
Aspect: molecular function
Evidence codes: IEA electronic annotation

Genes annotated directly (1):
- AQP8 (aquaporin 8): enables, IEA
